Organism: Caenorhabditis elegans
Source: Alliance of Genome Resources disease annotations
Evidence codes: IEA electronic annotation

Associated genes (1):
- dve-1 (Homeobox protein dve-1): implicated via orthology, IEA based on Satb2 (Mmu)

Disease: isolated cleft palate
A cleft palate seen as an isolated malformation, distinct from cleft lip with or without cleft palate.
Identifier: DOID:0110213
Synonyms: isolated cleft palate, and mental retardation
Parent terms: is a intellectual disability; is a cleft palate
